termination of RNA polymerase III transcription
Rattus norvegicus, Gene Ontology annotations

A transcription termination process that completes the production of a primary RNA polymerase II transcript. RNA polymerase III has an intrinsic ability to terminate transcription upon incorporation of at least 4 contiguous U residues.

Identifier: GO:0006386
Synonyms: RNA polymerase III transcription termination; transcription termination from Pol III promoter; transcription termination from RNA polymerase III promoter
Parent terms: is a DNA-templated transcription termination; part of transcription by RNA polymerase III
Aspect: biological process
Evidence codes: IEA electronic annotation; ISO sequence orthology

Genes annotated directly (1):
- Polr1d (RNA polymerase I and III subunit D): involved in, ISO; IEA

Genes annotated directly: involved in, ISO (8):
Polr2l Polr3a Polr2k Polr3g Polr2h LOC120098305 Crcp Polr1c

Genes annotated directly: involved in, IEA; ISO (9):
Polr3f Polr3d Polr3h Polr3b Polr3e Polr2f Polr3c Polr2e Polr3k
